Organism: Homo sapiens
Source: Gene Ontology annotations
Aspect: biological process
Evidence codes: IBA biological aspect of ancestor

Genes annotated directly (1):
- TMEM245 (transmembrane protein 245): involved in, IBA

GO term: autoinducer AI-2 transmembrane transport
The process in which (2R,4S)-2-methyltetrahydrofuran-2,3,3,4-tetrol (autoinducer AI-2) is transported across a membrane. AI-2 is produced by prokaryotes and is believed to play a role in quorum sensing.
Identifier: GO:1905887
Synonyms: (2R,4S)-2-methyltetrahydrofuran-2,3,3,4-tetrol transmembrane transport; AI-2 transmembrane transport; autoinducer 2 transmembrane transport
Parent terms: is a polyol transmembrane transport
